regulation of nitrogen compound metabolic process (part 1 of 2)
Homo sapiens, Harmonizome dataset GO Biological Process Annotations 2015

Any process that modulates the frequency, rate or extent of the chemical reactions and pathways involving nitrogen or nitrogenous compounds. (Gene Ontology, GO_0051171)

Link: http://amigo.geneontology.org/amigo/term/GO:0051171
Set type: biological process

Genes (3928):
AAMDC, AATF, ABCA1, ABCA2, ABCA7, ABCG1, ABHD14B, ABI1, ABL1, ABLIM1, ABLIM2, ABLIM3, ABRA, ABRAXAS1, ABT1, ACAD8, ACADVL, ACD, ACE, ACOD1, ACP5, ACR, ACSL3, ACTL6A, ACTL6B,
ACTN1, ACTN2, ACTN4, ACTR5, ACTR8, ACVR1, ACVR1B, ACVR2A, ACVR2B, ACVRL1, ADAM17, ADAM8, ADCY7, ADCYAP1, ADCYAP1R1, ADD1, ADIPOQ, ADIRF, ADM, ADNP, ADNP2, ADORA1, ADORA2A, ADORA2B, ADORA3,
ADRA2A, ADRA2B, ADRA2C, ADRB1, ADRB2, ADRB3, AEBP1, AEBP2, AFAP1L2, AFF1, AFF2, AFF3, AFF4, AGER, AGO1, AGO2, AGRN, AGT, AGTR2, AGXT2, AHCTF1, AHCYL1, AHI1, AHNAK, AHR,
AHRR, AICDA, AIF1, AIFM1, AIM2, AIP, AIPL1, AIRE, AJUBA, AKAP12, AKAP17A, AKAP5, AKAP6, AKAP9, AKIRIN2, AKNA, AKT1, ALK, ALKBH4, ALX1, ALX3, ALX4, ALYREF, AMH, ANGPT1,
ANGPT4, ANHX, ANKAR, ANKRA2, ANKRD1, ANKRD17, ANKRD2, ANKRD30A, ANKRD33, ANKRD42, ANKRD49, ANP32A, ANXA3, ANXA4, AP2A1, APAF1, APBB1, APBB2, APBB3, APC, APEX1, APLF, APLP1, APLP2, APOBEC1,
APOBEC3F, APOBEC3G, APOBEC3H, APOC1, APOE, APP, AR, ARAF, AREG, ARF4, ARFGAP1, ARGFX, ARGLU1, ARHGAP22, ARHGAP35, ARHGEF11, ARHGEF2, ARID1A, ARID1B, ARID2, ARID3A, ARID3B, ARID3C, ARID4A, ARID4B,
ARID5A, ARID5B, ARL2BP, ARMCX3, ARNT, ARNT2, ARRB1, ARRB2, ARX, ASCC1, ASCC2, ASCC3, ASCL1, ASCL2, ASCL3, ASCL4, ASF1A, ASF1B, ASH1L, ASH2L, ASNS, ASS1, ASXL1, ASXL2, ASXL3,
ATAD2, ATAD2B, ATCAY, ATF1, ATF2, ATF3, ATF4, ATF5, ATF6, ATF6B, ATF7, ATF7IP, ATF7IP2, ATG5, ATG7, ATMIN, ATN1, ATOH1, ATOH7, ATOH8, ATP1B4, ATP2B4, ATP5IF1, ATP6V0D1, ATP7A,
ATP8B1, ATR, ATRX, ATXN1, ATXN1L, ATXN3, ATXN3L, ATXN7, ATXN7L3, AURKB, AVP, AVPR2, AXIN1, AXIN2, AZIN1, BABAM1, BABAM2, BACH1, BACH2, BAG4, BAHD1, BAK1, BAMBI, BANP, BARD1,
BARHL1, BARHL2, BARX1, BARX2, BASP1, BATF, BATF2, BATF3, BAX, BAZ1A, BAZ1B, BAZ2A, BAZ2B, BBS7, BBX, BCAR3, BCAS3, BCDIN3D, BCL10, BCL11A, BCL11B, BCL2, BCL2L12, BCL3, BCL6,
BCL6B, BCL7A, BCL9, BCL9L, BCLAF1, BCOR, BCORL1, BDKRB2, BDNF, BDP1, BEND6, BEX1, BHLHA15, BHLHA9, BHLHE22, BHLHE23, BHLHE40, BHLHE41, BHMT, BIRC2, BIRC5, BLM, BLOC1S2, BLZF1, BMAL1,
BMAL2, BMP10, BMP15, BMP2, BMP3, BMP4, BMP5, BMP6, BMP7, BMP8A, BMP8B, BMPR1A, BMPR1B, BMPR2, BNC1, BNC2, BPTF, BRAF, BRCA1, BRCA2, BRCC3, BRD2, BRD3, BRD4, BRD7,
BRD8, BRD9, BRDT, BRF1, BRF2, BRIP1, BRMS1, BRMS1L, BRPF1, BRWD1, BRWD3, BSX, BTAF1, BTF3, BTG1, BTG2, BTK, BTRC, BUD23, BUD31, BZW1, C14orf39, C1D, C1QBP, CA9,
CAB39, CACTIN, CACYBP, CALCA, CALCOCO1, CALCR, CALCRL, CALR, CAMK1, CAMK1D, CAMK2A, CAMK2D, CAMK4, CAMKK2, CAMTA1, CAMTA2, CAND1, CAND2, CAP1, CAP2, CAPN15, CAPN3, CAPRIN2, CARD11, CARD14,
CARF, CARHSP1, CARM1, CASK, CASP3, CASP8AP2, CASZ1, CAT, CAV1, CAVIN1, CAVIN4, CBFA2T2, CBFA2T3, CBFB, CBL, CBLC, CBX1, CBX2, CBX3, CBX4, CBX5, CBX6, CBX7, CBX8, CBY1,
CC2D1A, CC2D1B, CCAR1, CCAR2, CCDC59, CCDC62, CCDC85B, CCDC88A, CCK, CCL2, CCL3, CCL5, CCN1, CCNA1, CCNA2, CCNB1, CCNC, CCND1, CCNE1, CCNH, CCNK, CCNL1, CCNL2, CCNQ, CCNT1,
CCNT2, CCR2, CD24, CD28, CD300A, CD34, CD36, CD38, CD3D, CD3E, CD4, CD40, CD44, CD74, CD80, CD81, CD86, CDA, CDAN1, CDC42, CDC45, CDC5L, CDC6, CDC7, CDC73,
CDCA7, CDCA7L, CDH1, CDH13, CDK1, CDK11A, CDK11B, CDK12, CDK13, CDK2, CDK5, CDK5R1, CDK5RAP2, CDK5RAP3, CDK7, CDK8, CDK9, CDKN1A, CDKN1B, CDKN1C, CDKN2A, CDKN2B, CDON, CDT1, CDX1,
CDX2, CDX4, CDYL, CEBPA, CEBPB, CEBPD, CEBPE, CEBPG, CEBPZ, CELA1, CELF1, CELF3, CELF4, CELF6, CELSR2, CEMIP, CENPB, CENPF, CENPK, CENPU, CEP290, CEP43, CER1, CERS1, CFLAR,
CGA, CGGBP1, CHAF1B, CHCHD3, CHD1, CHD2, CHD3, CHD4, CHD5, CHD6, CHD7, CHD8, CHD9, CHEK1, CHEK2, CHI3L1, CHMP1A, CHP1, CHP2, CHRD, CHRDL1, CHRM1, CHRM2, CHRM3, CHRM4,
CHRM5, CHRNB2, CHTOP, CHUK, CHURC1, CHURC1-FNTB, CIAO1, CIAO3, CIART, CIB1, CIC, CIDEA, CIDEC, CIITA, CIPC, CIRSR, CITED1, CITED2, CITED4, CKAP2, CLCF1, CLK1, CLK2, CLK3, CLK4,
CLOCK, CLTC, CLU, CMKLR1, CNBP, CNKSR3, CNOT1, CNOT10, CNOT11, CNOT2, CNOT3, CNOT6, CNOT6L, CNOT7, CNOT8, CNOT9, CNTF, COL1A1, COMMD1, COMMD10, COMMD2, COMMD3, COMMD4, COMMD5, COMMD6,
COMMD7, COMMD8, COMMD9, COMT, COPRS, COPS2, COPS5, CPEB3, CPSF4, CRABP2, CREB1, CREB3, CREB3L1, CREB3L2, CREB3L3, CREB3L4, CREB5, CREBBP, CREBL2, CREBRF, CREBZF, CREG1, CREM, CRH, CRHR1,
CRIPTO, CRK, CRLF1, CRLF3, CRTC1, CRTC2, CRTC3, CRX, CRY1, CRY2, CRYM, CSDC2, CSDE1, CSF1R, CSF2, CSF3, CSNK2A1, CSNK2A2, CSPG4, CSRNP1, CSRNP2, CSRNP3, CSRP3, CTBP1, CTBP2,
CTC1, CTCF, CTCFL, CTDP1, CTDSP1, CTDSP2, CTF1, CTH, CTNNB1, CTNNBIP1, CTNND1, CTNND2, CTR9, CUL2, CUL4A, CUL7, CUX1, CUX2, CWC22, CXCL10, CXCL11, CXCL8, CXCL9, CXXC1, CYLD,
CYP1B1, CYTL1, DAB2, DAB2IP, DACH1, DACH2, DACT1, DAP, DAPK3, DAXX, DAZAP1, DBF4B, DBP, DBX1, DBX2, DCAF1, DCAF6, DCANP1, DCC, DCTN1, DDAH1, DDAH2, DDI2, DDIT3, DDIT4,
DDN, DDR2, DDRGK1, DDX1, DDX11, DDX17, DDX20, DDX39B, DDX3X, DDX41, DDX5, DDX54, DEAF1, DEDD, DEDD2, DEK, DENND4A, DEPDC1, DFFA, DGKQ, DHFR, DHX33, DHX34, DHX36, DICER1,
DKK1, DKK3, DLL1, DLL4, DLX1, DLX2, DLX3, DLX4, DLX5, DLX6, DMAP1, DMBX1, DMD, DMRT1, DMRT2, DMRT3, DMRTA1, DMRTA2, DMRTB1, DMRTC2, DMTF1, DMTN, DNA2, DNAJA3, DNAJB11,
DNAJB5, DNAJB9, DNAJC15, DNAJC17, DNAJC2, DNAJC3, DNM2, DNMT1, DNMT3A, DNMT3B, DNMT3L, DNTTIP1, DNTTIP2, DOCK7, DOK7, DOT1L, DPF1, DPF2, DPF3, DPPA2, DPPA3, DPPA4, DPRX, DPY30, DR1,
DRAP1, DRD1, DRD2, DRD3, DRD4, DRD5, DRGX, DROSHA, DSCC1, DSG4, DTX1, DUOXA1, DUOXA2, DUSP1, DUSP22, DUSP26, DUX1, DUX4L4, DUXA, DVL1, DVL2, DVL3, DYNLL1, DYRK1A, DYRK1B,
E2F1, E2F2, E2F3, E2F4, E2F5, E2F6, E2F7, E2F8, E4F1, EAF1, EAF2, EAPP, EBF1, EBF2, EBF3, EBF4, ECD, ECM1, ECSIT, EDA, EDA2R, EDEM1, EDF1, EDN1, EDNRA,
EDNRB, EDRF1, EED, EEF1A1, EEF1D, EFCAB6, EFEMP1, EFNA1, EFNA5, EGF, EGFR, EGLN1, EGLN2, EGLN3, EGR1, EGR2, EGR3, EGR4, EHD4, EHF, EHMT1, EHMT2, EID1, EID2, EID2B,
EID3, EIF2A, EIF2AK2, EIF2AK3, EIF2S1, EIF4A2, ELANE, ELAVL2, ELF1, ELF2, ELF3, ELF4, ELF5, ELK1, ELK3, ELK4, ELL, ELL2, ELL3, ELOA, ELOA2, ELOA3BP, ELOA3DP, ELOB, ELOC,
ELOF1, ELP1, ELP2, ELP3, ELP4, ELP5, ELP6, EMSY, EMX1, EMX2, EN1, EN2, ENG, ENO1, ENPP7, ENY2, EOMES, EP300, EPAS1, EPC1, EPC2, EPCAM, EPGN, EPHA5, EPHA7,
EPO, ERBB2, ERBB3, ERBB4, ERC1, ERCC1, ERCC2, ERCC3, ERCC4, ERCC6, EREG, ERF, ERG, ERN1, ERN2, ERRFI1, ESCO1, ESCO2, ESF1, ESR1, ESR2, ESRP1, ESRP2, ESRRA, ESRRB,
ESRRG, ESX1, ETS1, ETS2, ETV1, ETV2, ETV3, ETV3L, ETV4, ETV5, ETV6, ETV7, EVX1, EVX2, EWSR1, EXOSC3, EXTL3, EYA1, EYA2, EYA3, EYA4, EZH1, EZH2, F2R, F2RL1,
FABP4, FADD, FADS1, FAM120B, FAM170A, FASLG, FASTK, FBXO5, FBXW11, FBXW7, FCER1A, FCN3, FER, FERD3L, FEV, FEZF1, FEZF2, FGF1, FGF10, FGF2, FGF23, FGF4, FGF7, FGF8, FGF9,
FGFR1, FGFR2, FGFR3, FGFR4, FHIT, FHL2, FHL5, FHOD1, FIGLA, FIGN, FIGNL1, FIZ1, FKBP14, FLCN, FLI1, FLII, FLNA, FLT3, FNIP1, FNIP2, FOS, FOSB, FOSL1, FOSL2, FOXA1,
FOXA2, FOXA3, FOXB1, FOXB2, FOXC1, FOXC2, FOXD1, FOXD2, FOXD3, FOXD4, FOXD4L1, FOXD4L3, FOXD4L4, FOXD4L5, FOXD4L6, FOXE1, FOXE3, FOXF1, FOXF2, FOXG1, FOXH1, FOXI1, FOXI2, FOXI3, FOXJ1,
FOXJ2, FOXJ3, FOXK1, FOXK2, FOXL1, FOXL2, FOXM1, FOXN1, FOXN2, FOXN3, FOXN4, FOXO1, FOXO3, FOXO4, FOXP1, FOXP2, FOXP3, FOXP4, FOXQ1, FOXR1, FOXR2, FOXS1, FRYL, FSHB, FSHR,
FST, FSTL1, FSTL3, FUBP1, FUBP3, FUS, FZD1, FZD2, FZD4, FZD5, FZD6, FZD7, FZD8, GABBR1, GABBR2, GABPA, GABPB1, GABPB2, GAL, GALR1, GALR2, GALR3, GAS6, GAS7, GATA1,
GATA2, GATA3, GATA4, GATA5, GATA6, GATAD1, GATAD2A, GATAD2B, GBX1, GBX2, GCFC2, GCG, GCLC, GCM1, GCM2, GDF1, GDF2, GDF5, GDF6, GDF7, GDF9, GDNF, GFI1, GFI1B, GFPT1,
GH1, GHR, GHRH, GHRHR, GHRL, GIPR, GJA1, GLA, GLI1, GLI2, GLI3, GLI4, GLIS1, GLIS2, GLIS3, GLMP, GLO1, GLP1R, GLRX2, GMCL1, GMEB1, GMEB2, GMNN, GNAI2, GNAI3,
GNAL, GNG7, GNL3, GON4L, GOSR2, GPBP1, GPBP1L1, GPD1L, GPER1, GPR161, GPR21, GPR3, GPR37, GPR52, GPR65, GPR87, GPRC5B, GPS2, GREM1, GREM2, GRHL1, GRHL2, GRHL3, GRIN1, GRIP1,
GRM2, GRM3, GRM5, GRM7, GRM8, GSAP, GSC, GSC2, GSK3A, GSK3B, GSX1, GSX2, GTF2A1, GTF2A1L, GTF2A2, GTF2B, GTF2E1, GTF2E2, GTF2F1, GTF2F2, GTF2H1, GTF2H3, GTF2H4, GTF2H5, GTF2I,
GTF2IRD1, GTF2IRD2, GTF2IRD2B, GTF3A, GTPBP1, GTPBP4, GUCA1A, GUCA1B, GUCA1C, GUCA2A, GUCA2B, GUCY1A1, GUCY1A2, GZF1, GZMA, H1-5, H1-8, H2AX, H2AZ1, HABP4, HACE1, HAND1, HAND2, HAP1, HAS3,
HAT1, HAX1, HBB, HBE1, HBP1, HBZ, HCFC1, HCFC2, HCK, HCRT, HDAC1, HDAC10, HDAC11, HDAC2, HDAC3, HDAC4, HDAC5, HDAC6, HDAC7, HDAC8, HDAC9, HDGF, HDGFL1, HEATR1, HELLS,
HELT, HELZ2, HERPUD1, HES1, HES2, HES3, HES4, HES5, HES6, HES7, HESX1, HEXB, HEXIM1, HEXIM2, HEY1, HEY2, HEYL, HFE, HGF, HHEX, HIC1, HIC2, HIF1A, HIF1AN, HIF3A,
HINFP, HINT1, HIP1, HIPK1, HIPK2, HIPK3, HIRA, HIVEP1, HIVEP2, HIVEP3, HJV, HLF, HLTF, HLX, HMBOX1, HMG20A, HMG20B, HMGA1, HMGA2, HMGB1, HMGB2, HMGB3, HMGB4, HMGN1, HMGN5,
HMGXB4, HMOX1, HMX1, HMX2, HMX3, HNF1A, HNF1B, HNF4A, HNF4G, HNRNPA2B1, HNRNPAB, HNRNPD, HNRNPDL, HNRNPF, HNRNPH1, HNRNPK, HNRNPLL, HNRNPUL1, HOMEZ, HOPX, HOXA1, HOXA10, HOXA11, HOXA13, HOXA2,
HOXA3, HOXA4, HOXA5, HOXA6, HOXA7, HOXA9, HOXB1, HOXB13, HOXB2, HOXB3, HOXB4, HOXB5, HOXB6, HOXB7, HOXB8, HOXB9, HOXC10, HOXC11, HOXC12, HOXC13, HOXC4, HOXC5, HOXC6, HOXC8, HOXC9,
HOXD1, HOXD10, HOXD11, HOXD12, HOXD13, HOXD3, HOXD4, HOXD8, HOXD9, HP1BP3, HPN, HPRT1, HPX, HR, HRAS, HRC, HRG, HRH1, HRH2, HRH3, HRH4, HSBP1, HSF1, HSF2, HSF4,
HSF5, HSP90AA1, HSP90AB1, HSP90B1, HSPA5, HSPA8, HTATIP2, HTATSF1, HTR1A, HTR1B, HTR1E, HTR2A, HTR4, HUS1, HYAL2, HYOU1, IBTK, ICAM1, ICE1, ICE2, ICMT, ID1, ID2, ID3, ID4,
IER3, IFI16, IFI27, IFITM3, IFNA10, IFNA14, IFNA16, IFNA17, IFNA2, IFNA21, IFNA4, IFNA5, IFNA6, IFNA7, IFNA8, IFNAR2, IFNB1, IFNE, IFNG, IFNK, IFNL1, IFNW1, IFT57, IFT74, IGBP1,
IGF1, IGF1R, IGF2, IGFBP1, IGHMBP2, IGSF1, IHH, IKBKB, IKBKG, IKZF1, IKZF2, IKZF3, IKZF4, IKZF5, IL10, IL11, IL12A, IL12B, IL13, IL15, IL16, IL17A, IL17F, IL18, IL1A,
IL1B, IL2, IL20, IL21, IL22RA2, IL23A, IL23R, IL24, IL25, IL26, IL27RA, IL3, IL31RA, IL33, IL4, IL5, IL6, IL6R, IL6ST, IL7R, ILF2, ILF3, ILK, ILKAP, ING1,
ING2, ING3, ING4, ING5, INHBA, INO80, INO80B, INO80C, INO80D, INO80E, INPP5J, INPP5K, INS, INSIG1, INSIG2, INSL3, INSM1, INSM2, INSR, IRAK1, IRAK1BP1, IRAK2, IRAK3, IRF1, IRF2,
IRF2BP1, IRF2BP2, IRF2BPL, IRF3, IRF4, IRF5, IRF6, IRF7, IRF8, IRF9, IRX1, IRX2, IRX3, IRX4, IRX5, IRX6, ISL1, ISL2, ISX, ITCH, ITGA5, ITGA6, ITGA8, ITGB1, ITGB1BP1,
ITGB2, ITGB3, ITGB3BP, IWS1, JADE1, JAG1, JAK2, JAK3, JARID2, JAZF1, JDP2, JMJD1C, JMJD6, JMY, JUN, JUNB, JUND, JUP, KANK1, KANK2, KAT2A, KAT2B, KAT5, KAT6A, KAT6B,
KAT7, KAT8, KCNIP3, KCTD1, KCTD13, KDELR3, KDM1A, KDM1B, KDM2A, KDM2B, KDM3A, KDM3B, KDM4A, KDM4B, KDM4C, KDM4D, KDM4E, KDM5A, KDM5B, KDM5C, KDM6B, KDM7A, KDM8, KEAP1, KHDRBS1,
KHDRBS2, KHDRBS3, KHSRP, KIT, KITLG, KLF1, KLF10, KLF11, KLF12, KLF13, KLF15, KLF16, KLF17, KLF2, KLF3, KLF4, KLF5, KLF6, KLF7, KLF8, KLF9, KLHDC3, KLHL31, KMT2A, KMT2B,
KMT2C, KMT2D, KMT2E, KMT5A, KMT5B, KMT5C, KPNA1, KPNA2, KPNA6, KRABD1, KRABD2, KRABD4, KRABD5, KRAS, L3MBTL1, L3MBTL2, L3MBTL3, L3MBTL4, LACRT, LANCL2, LATS1, LBH, LBX1, LBX2, LCK,
LCOR, LCORL, LDB1, LDB2, LDLR, LEF1, LEFTY1, LEO1, LEP, LEUTX, LGR4, LHCGR, LHX1, LHX2, LHX3, LHX4, LHX5, LHX6, LHX8, LHX9, LIF, LIG3, LILRB1, LIMD1, LIMS1,
LIN28A, LIN28B, LIN54, LITAF, LMCD1, LMNA, LMNTD2, LMO1, LMO2, LMO3, LMO4, LMX1A, LMX1B, LONP1, LOXL2, LOXL3, LPCAT1, LPIN1, LPIN2, LPIN3, LPXN, LRIF1, LRP5, LRP6, LRP8,
LRPPRC, LRRFIP1, LRRK1, LRRTM3, LTB4R2, LTF, LUM, LYL1, LYN, LZTR1, LZTS1, MACC1, MACROH2A1, MACROH2A2, MAD2L2, MAEL, MAF, MAF1, MAFA, MAFB, MAFF, MAFG, MAFK, MAGEA1, MAGED1,
MAGOH, MAK, MALT1, MAML1, MAML2, MAML3, MAMLD1, MAMSTR, MAOB, MAP2K1, MAP2K3, MAP2K4, MAP2K5, MAP2K6, MAP3K10, MAP3K13, MAP3K2, MAP3K7, MAP3K9, MAPK1, MAPK10, MAPK11, MAPK12, MAPK13, MAPK14,
MAPK15, MAPK3, MAPK7, MAPK8, MAPK8IP1, MAPK9, MAPRE3, MAS1, MAVS, MAX, MAZ, MBD1, MBD2, MBD3, MBD3L1, MBD3L3, MBD3L4, MBNL1, MBNL2, MBNL3, MBTD1, MBTPS1, MBTPS2, MC1R, MC2R,
MC3R, MC4R, MC5R, MCF2L, MCIDAS, MCRS1, MCTS1, MDFI, MDFIC, MDK, MDM2, MDM4, ME1, ME2, MEAF6, MECOM, MECP2, MED1, MED10, MED11, MED12, MED12L, MED13, MED13L, MED14,
MED15, MED16, MED17, MED18, MED19, MED20, MED21, MED22, MED23, MED24, MED25, MED26, MED27, MED28, MED29, MED30, MED31, MED4, MED6, MED7, MED8, MED9, MEF2A, MEF2C, MEF2D,
MEGF8, MEIS1, MEIS2, MEIS3, MEN1, MEOX1, MEOX2, MEPCE, MESP1, MESP2, MET, MGA, MGMT, MICAL2, MID2, MIDEAS, MIER1, MIER2, MIER3, MIF, MIS18A, MISO1, MITF, MIXL1, MKX,
MLH1, MLIP, MLLT1, MLLT10, MLLT11, MLLT3, MLLT6, MLST8, MLX, MLXIP, MLXIPL, MMP14, MMS19, MNAT1, MNDA, MNT, MNX1, MORF4L1, MORF4L2, MOSPD1, MOV10, MPHOSPH8, MRAP, MRAP2, MRE11,
MRGBP, MRPL12, MRTFA, MRTFB, MSC, MSGN1, MSH2, MSH3, MSH6, MSL3, MSRB2, MSTN, MSX1, MSX2, MT3, MTA1, MTA2, MTA3, MTDH, MTERF1, MTERF2, MTERF3, MTERF4, MTF1, MTF2,
MTNR1A, MTOR, MTPN, MUC1, MUSK, MVP, MXD1, MXD3, MXD4, MXI1, MYB, MYBBP1A, MYBL1, MYBL2, MYC, MYCBP, MYCBP2, MYCL, MYCN, MYDGF, MYF5, MYF6, MYH6, MYNN, MYO6,
MYOCD, MYOD1, MYOG, MYPOP, MYRF, MYSM1, MYT1, MYT1L, MZF1, N4BP2L2, NAA15, NAA16, NAB1, NAB2, NACA, NACC1, NACC2, NAMPT, NANOG, NANOS1, NANOS2, NANOS3, NAP1L2, NAT14, NBAS,
NBN, NCBP1, NCBP2, NCK1, NCK2, NCOA1, NCOA2, NCOA3, NCOA4, NCOA5, NCOA6, NCOA7, NCOR1, NCOR2, NDFIP1, NDN, NDP, NDUFA13, NEDD4, NEDD4L, NEDD8, NEIL1, NEK4, NELFA, NELFB,
NELFCD, NELFE, NEO1, NEURL1, NEUROD1, NEUROD2, NEUROD4, NEUROD6, NEUROG1, NEUROG2, NEUROG3, NF1, NF2, NFAM1, NFAT5, NFATC1, NFATC2, NFATC2IP, NFATC3, NFATC4, NFE2, NFE2L1, NFE2L2, NFE2L3, NFE4,
NFIA, NFIB, NFIC, NFIL3, NFIX, NFKB1, NFKB2, NFKBIA, NFKBIB, NFKBID, NFKBIL1, NFKBIZ, NFRKB, NFX1, NFXL1, NFYA, NFYB, NFYC, NGF, NHERF4, NHLH1, NHLH2, NIF3L1, NIPBL, NKAP,
NKRF, NKX1-2, NKX2-1, NKX2-2, NKX2-3, NKX2-4, NKX2-5, NKX2-6, NKX2-8, NKX3-1, NKX3-2, NKX6-1, NKX6-2, NKX6-3, NLK, NLRC3, NLRC4, NLRC5, NLRP12, NLRP3, NMI, NOBOX, NOC2L, NOCT, NOD1,
NOD2, NODAL, NOG, NOL11, NONO, NOS1, NOS1AP, NOS2, NOS3, NOSTRIN, NOTCH1, NOTCH2, NOTCH3, NOTCH4, NOTO, NOVA1, NOVA2, NOX4, NPAS1, NPAS2, NPAS3, NPAS4, NPAT, NPFFR2, NPM1,
NPM2, NPNT, NPPC, NPR1, NPR3, NPY2R, NQO1, NR0B1, NR0B2, NR1D1, NR1D2, NR1H2, NR1H3, NR1H4, NR1I2, NR1I3, NR2C1, NR2C2, NR2E1, NR2E3, NR2F1, NR2F2, NR2F6, NR3C1, NR3C2,
NR4A1, NR4A2, NR4A3, NR5A1, NR5A2, NR6A1, NRARP, NRBF2, NRF1, NRG1, NRIP1, NRIP2, NRL, NRP1, NSD1, NSD2, NSD3, NSRP1, NTF3, NTRK1, NTRK2, NTRK3, NUCLEOLIN, NUDT16, NUFIP1
